PMC3178610__F5
Homo sapiens, Harmonizome dataset PFOCR Pathway Figure Associations 2024

Determining Signalling Nodes for Apoptosis by a Genetic High-Throughput Screen (Pathway Figure Optical Character Recognition, )

Study: PMC3178610
Link: https://pfocr.wikipathways.org/figures/PMC3178610__F5.html
Set type: pathway
Association: protein-pathway associations extracted from figures in published literature
Measurement: association by literature curation

Genes (8):
ATP1A1 NFKBIA TNF EGR1 SLC2A1 GNAS SLC37A4 CCL13
